# Female Urogenital Diseases

Organism: Homo sapiens
Source: Rat Genome Database disease ontology annotations
Further genes annotated only to more specific terms: 14606
Evidence codes: EXP inferred from experiment

Pathological processes of the female URINARY TRACT and the reproductive system (GENITALIA, FEMALE).

Genes annotated directly (18):
- ESR1 (estrogen receptor 1): EXP from CTD PMID:16002989
- TIMP1 (TIMP metallopeptidase inhibitor 1): EXP from CTD PMID:16002989
- WNT5A (Wnt family member 5A): EXP from CTD PMID:16002989
- WNT4 (Wnt family member 4): EXP from CTD PMID:16002989
- HOXA11 (homeobox A11): EXP from CTD PMID:16002989
- IGF1 (insulin like growth factor 1): EXP from CTD PMID:16002989
- HOXA13 (homeobox A13): EXP from CTD PMID:16002989
- PAX2 (paired box 2): EXP from CTD PMID:16002989
- BMPR1A (bone morphogenetic protein receptor type 1A): EXP from CTD PMID:16002989
- AMHR2 (anti-Mullerian hormone receptor type 2): EXP from CTD PMID:16002989
- EMX2 (empty spiracles homeobox 2): EXP from CTD PMID:16002989
- WNT7A (Wnt family member 7A): EXP from CTD PMID:16002989
- AMH (anti-Mullerian hormone): EXP from CTD PMID:16002989
- LIF (LIF interleukin 6 family cytokine): EXP from CTD PMID:16002989
- TP63 (tumor protein p63): EXP from CTD PMID:16002989
- MSX2 (msh homeobox 2): EXP from CTD PMID:16513791
- HOXA10 (homeobox A10): EXP from CTD PMID:16002989
- LHX1 (LIM homeobox 1): EXP from CTD PMID:16002989

Identifier: DOID:9002739
Synonyms: Female Genitourinary Disease; Female Genitourinary Diseases; Female Urogenital Disease
Parent terms: is a Female Urogenital Diseases and Pregnancy Complications
Child terms with annotated genes: female reproductive system disease (14623)
